Organism: Homo sapiens
Source: DisGeNET, all sources
Class: Disease or Syndrome

Score 0.3 or more (2):
DLD, CYB5R3

Score below 0.1, mostly text-mined (5):
PDP1 APOE HBG2 LPL ROS1

Disease: NADH cytochrome B5 reductase deficiency
UMLS: C0268193
